Cardiac Output, Low
Homo sapiens, Harmonizome dataset CTD Gene-Disease Associations

Link: http://ctdbase.org/detail.go?type=disease&acc=MESH:D002303
Set type: disease
Association: gene-disease associations by manual literature curation
Measurement: association by literature curation

Genes (18):
REN, FOS, TNF, MAPK3, MAPK1, NPPA, IL1B, AGT, IL6, NOS2, BCL2, KCNH2, CASP3, JUN, ADRB1, CRH, BAX, PRL
